Gene set: metaplasia
Species: Homo sapiens
Database: Harmonizome dataset GeneRIF Biological Term Annotations
Description: Direct ossification in which bone formation occurs as result of the direct transformation of non-bone cells into bone cells without cell division. (Gene Ontology, GO_0036074)
Set type: biological term
Association: gene-biological term associations from literature-supported statements describing functions of genes
Measurement: association by literature curation

Genes (113):
ACSL5, ALOX5, ANO1, BCL2, BCL6, BHLHA15, BMP4, C1QA, CASP3, CCL5, CD1A, CD44, CDH1, CDH17, CDKN1A, CDKN2A, CDX1, CDX2, CLCA1, CLDN2, CLDN3, CLDN4, CLDN5, CLDN7, COMT,
CTNNB1, CXCL8, CXCR1, CXCR2, CXCR4, CYBA, CYP2E1, DEFA5, EGFR, ELANE, EMP1, ERBB2, ESR1, ESR2, FAS, FASLG, FGF9, FOXA3, GAST, GDF15, GLI1, GSTM1, GSTT1, GUCY2C, HMGA2,
HSPB1, IFIH1, IL10, IL13, IL1B, JAK2, KLF5, KRAS, KRT14, KRT17, KRT18, KRT20, KRT7, MAML2, MET, MIR1290, MIR584, MKI67, MMP9, MOS, MUC1, MUC2, MUC5AC, MYC, NEWENTRY,
NKX6-1, NOD1, NQO1, OCLN, ONECUT1, PAX6, PDPK1, PDX1, PGA3, PGR, PIK3CA, PPARG, PPP1R1B, PTEN, PTGS2, PTPN11, RARB, REG4, RUNX1, RUNX3, SALL4, SHH, SIRT1, SLPI, SMARCA2,
SOX17, SOX2, SOX9, SPRR1B, STAT3, TERT, TIMP1, TJP1, TP53, TYMS, VEGFA, VILL, WNT7B
